Cell type: Immune cell, Pancreas
Species: Homo sapiens
Database: CellMarker 2.0
Cell Ontology: CL:0000738
Papers: Efficient and precise single-cell reference atlas mapping with Symphony. Nature communications 2021 (PMID 34620862) | Single-cell sequencing unveils distinct immune microenvironments with CCR6-CCL20 crosstalk in human chronic pancreatitis. Gut 2021 (PMID 34702715)
Tissue: Pancreas
Condition: normal

Marker genes (5):
- CD3: experiment (PMID 34702715)
- CD8A (CD8 subunit alpha): reported as CD8; experiment (PMID 34702715)
- HLA-DR: experiment (PMID 34702715)
- ITGAM (integrin subunit alpha M): reported as CD11B; experiment (PMID 34702715)
- PTPRC (protein tyrosine phosphatase receptor type C): experiment (PMID 34620862)
